Scoliosis
Homo sapiens, Enrichr library Jensen DISEASES

Set type: genes associated with a disease
Resource: http://diseases.jensenlab.org/

Genes (39):
- ACAN (aggrecan)
- BMP2 (bone morphogenetic protein 2)
- CANT1 (calcium activated nucleotidase 1)
- CHRNE (cholinergic receptor nicotinic epsilon subunit)
- CHRNG (cholinergic receptor nicotinic gamma subunit)
- CLCF1 (cardiotrophin like cytokine factor 1)
- COL1A1 (collagen type I alpha 1 chain)
- COL1A2 (collagen type I alpha 2 chain)
- COL2A1 (collagen type II alpha 1 chain)
- CRLF1 (cytokine receptor like factor 1)
- DLL3 (delta like canonical Notch ligand 3)
- E7EQ34
- FBN2 (fibrillin 2)
- FGD4 (FYVE, RhoGEF and PH domain containing 4)
- FLNB (filamin B)
- FXN (frataxin)
- GDAP1 (ganglioside induced differentiation associated protein 1)
- GOSR2 (golgi SNAP receptor complex member 2)
- HES7 (hes family bHLH transcription factor 7)
- IGF2 (insulin like growth factor 2)
- IVD (isovaleryl-CoA dehydrogenase)
- KIF22 (kinesin family member 22)
- LINC00536 (long independently transcribed non-coding RNA 536)
- MECP2 (methyl-CpG binding protein 2)
- MEGF10 (multiple EGF like domains 10)
- MESP2 (mesoderm posterior bHLH transcription factor 2)
- MFAP4 (microfibril associated protein 4)
- NAA30 (N-alpha-acetyltransferase 30, NatC catalytic subunit)
- NF1 (neurofibromin 1)
- NFIX (nuclear factor I X)
- RIN2 (Ras and Rab interactor 2)
- ROBO3 (roundabout guidance receptor 3)
- RPL34 (ribosomal protein L34)
- RTL1 (retrotransposon Gag like 1)
- RYR1 (ryanodine receptor 1)
- SH3TC2 (SH3 domain and tetratricopeptide repeats 2)
- SLC26A2 (solute carrier family 26 member 2)
- TBX6 (T-box transcription factor 6)
- TMEM51 (transmembrane protein 51)
